# beta5

Organism: Homo sapiens
Source: Harmonizome dataset GeneRIF Biological Term Annotations
Set type: biological term
Association: gene-biological term associations from literature-supported statements describing functions of genes
Measurement: association by literature curation

Genes (26):
- ROCK1 (Rho associated coiled-coil containing protein kinase 1)
- TUBB4A (tubulin beta 4A class IVa)
- ITGB5 (integrin subunit beta 5)
- PAK4 (p21 (RAC1) activated kinase 4)
- GNB5 (G protein subunit beta 5)
- S100A9 (S100 calcium binding protein A9)
- FRMD5 (FERM domain containing 5)
- ETS2 (ETS proto-oncogene 2, transcription factor)
- PSMB11 (proteasome subunit beta 11)
- TAP1 (transporter 1, ATP binding cassette subfamily B member)
- HSPA4 (heat shock protein family A (Hsp70) member 4)
- CGB5 (chorionic gonadotropin subunit beta 5)
- ABCB1 (ATP binding cassette subfamily B member 1)
- PCMT1 (protein-L-isoaspartate (D-aspartate) O-methyltransferase)
- ESR2 (estrogen receptor 2)
- CDKN1B (cyclin dependent kinase inhibitor 1B)
- GSK3B (glycogen synthase kinase 3 beta)
- PSMB5 (proteasome 20S subunit beta 5)
- PSMB8 (proteasome 20S subunit beta 8)
- ENO1 (enolase 1)
- PPIA (peptidylprolyl isomerase A)
- CSNK2A1 (casein kinase 2 alpha 1)
- PTK2 (protein tyrosine kinase 2)
- ITGAV (integrin subunit alpha V)
- BDNF (brain derived neurotrophic factor)
- TAP2 (transporter 2, ATP binding cassette subfamily B member)
